Organism: Saccharomyces cerevisiae S288C
Source: Gene Ontology annotations
Aspect: biological process
Evidence codes: IBA biological aspect of ancestor

Genes annotated directly (1):
- GUT2: involved in, IBA

GO term: glycerol-3-phosphate shuttle
The process of transferring reducing equivalents from NADH in the cytosol into the mitochondria via glycerol-3-phosphate. Cytosolic glycerol-3-phosphate dehydrogenase uses NADH to convert dihydroxyacetone phosphate (DHAP) to glycerol-3-phosphate (G3P) in the cytosol; G3P then diffuses into the mitochondria where mitochondrial glycerol-3-phosphate dehydrogenase uses FAD to convert G3P back to DHAP; the electrons on the reduced FADH2 are then available for use in the electron transport chain, and DHAP returns to the cytosol to complete the cycle.
Identifier: GO:0006127
Synonyms: glycerol phosphate shuttle; glycerophosphate shuttle
Parent terms: is a NAD+ metabolic process
